Disease: Ganglioneuroma
Species: Homo sapiens
Database: Orphanet rare diseases and associated genes
Description: Ganglioneuroma is a rare tumor of neuroepithelial tissue, a benign and well-differentiated tumor of neural crest origin, arising from the sympathetic nervous system and composed of ganglion cells and stromal Schwann cells. It can arise anywhere from the base of the skull to the pelvis, with the most frequent locations being the adrenal glands, retroperitoneum, posterior mediastinum and the pelvis, or, in rare cases, the central nervous system, heart, bones, intestine or other sites. It may be asymptomatic or present with various symptoms due to mass effect. Association with neurofibromatosis type I, multiple endocrine neoplasia type 2B and Turner syndrome was reported.
Identifier: ORPHA:251992
Parent terms: is a Mixed neuronal-glial tumor

Associated genes (1):
- ALK (ALK receptor tyrosine kinase): major susceptibility factor, PMID:20301782
